Organism: Homo sapiens
Source: Enrichr library BioPlanet 2019
Set type: genes taking part in a curated pathway
Resource: https://tripod.nih.gov/bioplanet/

Genes (17):
- DNM1 (dynamin 1)
- CALM3 (calmodulin 3)
- PPP3CA (protein phosphatase 3 catalytic subunit alpha)
- SYNJ1 (synaptojanin 1)
- AP2A1 (adaptor related protein complex 2 subunit alpha 1)
- CALM1 (calmodulin 1)
- EPS15 (epidermal growth factor receptor pathway substrate 15)
- EPN1 (epsin 1)
- AP2M1 (adaptor related protein complex 2 subunit mu 1)
- PPP3CB (protein phosphatase 3 catalytic subunit beta)
- PICALM (phosphatidylinositol binding clathrin assembly protein)
- NME2 (NME/NM23 nucleoside diphosphate kinase 2)
- BIN1 (bridging integrator 1)
- SYNJ2 (synaptojanin 2)
- CALM2 (calmodulin 2)
- NME1 (NME/NM23 nucleoside diphosphate kinase 1)
- PPP3CC (protein phosphatase 3 catalytic subunit gamma)

Gene list: Endocytotic role of NDK, phosphins and dynamin
